# GI261520A

Organism: Homo sapiens
Source: DSigDB
Evidence: kinase inhibitor profiling, GSK panel

Targets (1):
- ERBB4 (erb-b2 receptor tyrosine kinase 4): 14.91% of control activity at 1uM
